MYELIN SHEATH
Homo sapiens, Enrichr library COMPARTMENTS Curated 2025

Set type: proteins located in a subcellular compartment
Resource: https://compartments.jensenlab.org/Search

Genes (18):
PTEN SIRT2 CALM2 HSP90AA1 PLLP PRXL2B MYO1D PLP1 CALM1 CALML3 PRG2 CNTN2 CALM3 NCMAP ERMN MAG CLCN2 GPM6B
